Organism: Homo sapiens
Source: Rat Genome Database disease ontology annotations
Evidence codes: IAGP association of genotype and phenotype

Genes annotated directly (1):
- GUCY2D (guanylate cyclase 2D, retinal): IAGP from ClinVar; IAGP from OMIM; IAGP from ClinVar PMID:10766140; 3 more

Disease: Congenital Stationary Night Blindness 1I
Identifier: DOID:9004519
Synonyms: congenital stationary night blindness, type 1I; CSNB1I
Parent terms: is a congenital stationary night blindness
